Organism: Gallus gallus
Source: Gene Ontology annotations
Aspect: molecular function
Evidence codes: IBA biological aspect of ancestor; IEA electronic annotation

Genes annotated directly (5):
- CLCF1 (cardiotrophin-like cytokine factor 1): contributes to, IEA
- CNTF: enables, IEA; IBA
- IL6ST (interleukin 6 signal transducer): enables, IEA
- LIFR (LIF receptor subunit alpha): enables, IBA; IEA
- OSMR (oncostatin M receptor): enables, IBA

GO term: ciliary neurotrophic factor receptor binding
Binding to a ciliary neurotrophic factor receptor.
Identifier: GO:0005127
Parent terms: is a cytokine receptor binding
